Phenotype: cytoplasmic microtubule
Species: Drosophila melanogaster
Database: FlyBase phenotype annotations (phenotypic class, or the anatomical structure affected)

Genes whose perturbation gives this phenotype (7):
- Msp300 (Muscle-specific protein 300 kDa): Msp300<ΔKASH> (third instar larval stage) PMID:22927463
- alphaTub84B (alpha-Tubulin at 84B): αTub84B<K40R> (third instar larval stage, conditional) PMID:28819043; αTub84B<K40Q> (third instar larval stage, conditional) PMID:28819043
- flr (flare): flr<4> (somatic clone) PMID:17565945
- msps (mini spindles): msps<P> PMID:15775959; msps<146> PMID:15775959
- HDAC6 (Histone deacetylase 6): HDAC6<KO> (third instar larval stage) PMID:28819043
- pio (piopio): pio<unspecified> (somatic clone) PMID:15657084
- mmm (missing minor mitochondria): mmm<MB04232> (increased number, spermatogenesis) PMID:34822845; mmm<MB04232> (decreased number, spermatogenesis) PMID:34822845
